Organism: Canis lupus familiaris
Source: Gene Ontology annotations
Aspect: biological process
Evidence codes: IBA biological aspect of ancestor; IEA electronic annotation

Genes annotated directly (1):
- ARHGEF19 (Rho guanine nucleotide exchange factor 19): involved in, IBA

Genes annotated directly: involved in, IEA (16):
NOG, PPL, EPB41L4B, HPSE, FGF1, MIA3, YAP1, INS, GATA4, COL3A1, NOTCH2, ALOX15, PDGFRA, SRF, WNT5A, SMPD1

Genes annotated directly: involved in, IBA; IEA (7):
- DCBLD2 (discoidin, CUB and LCCL domain containing 2)
- DSP (desmoplakin)
- DST (dystonin)
- EVPL (envoplakin)
- FGF10 (fibroblast growth factor 10)
- MACF1 (microtubule actin crosslinking factor 1)
- PLEC (plectin)

Further genes annotated to more specific terms (106):
ADIPOR2, ADRA2A, ADRA2B, ADRA2C, ANGPT1, ANGPT2, ANGPT4, ANGPTL1, ANGPTL2, ANGPTL3, ANGPTL4, ANGPTL6, ANGPTL7, APOH, ARHGAP24, ARHGAP35, ARL8B, AXL, BLOC1S3, BLOC1S4, CD34, CD40LG, CD44, CHMP1A, CHMP2A,
CHMP2B, CHMP3, CHMP4A, CHMP4C, CHMP7, CLDN1, CTSG, DDR1, DYSF, ENTPD1, F10, F12, F13A1, F13B, F2, F2R, F2RL1, F2RL2, F2RL3, F3, F5, F7, F8, F9, FBLN1,
FER1L5, FERMT3, FGA, FGB, FGG, FGL1, FGL2, FIBP, FN1, GATA1, GATA2, GP9, HBEGF, HGFAC, HIF1A, HMOX1, IL10RB, ITGA5, ITGB3, LRG1, MCAM, MPIG6B, MYH9, MYOF, NDNF,
NPR2, ODAM, P2RY1, P2RY12, P2RY8, PDCD10, PDPN, PEAR1, PLET1, PRCP, PROC, RAB3A, RAP2B, RASA3, RHOA, SERPIND1, SLC6A4, STXBP3, SYT11, SYT7, SYTL4, TFPI2, THBD, THBS1, TLR4,
TOR1A, TUBB1, TYRO3, UBASH3B, VKORC1, VWF

GO term: wound healing
The series of events that restore integrity to a damaged tissue, following an injury.
Identifier: GO:0042060
Parent terms: is a response to wounding
Child terms with annotated genes: plasma membrane repair (17); wound healing involved in inflammatory response (4); blood coagulation (67); positive regulation of epithelial cell proliferation involved in wound healing (2); angiogenesis involved in wound healing (8); epiboly involved in wound healing (12)
